GO term: histone H3K18 acetyltransferase activity
Species: Gallus gallus
Database: Gene Ontology annotations
Description: Catalysis of the reaction: acetyl-CoA + histone H3 L-lysine (position 18) = CoA + histone H3 N6-acetyl-L-lysine (position 18).
Identifier: GO:0043993
Synonyms: histone acetylase activity (H3-K18 specific); histone acetyltransferase activity (H3-K18 specific); histone H3-K18 acetyltransferase activity; histone lysine N-acetyltransferase activity (H3-K18 specific)
Parent terms: is a histone H3 acetyltransferase activity
Aspect: molecular function
Evidence codes: IEA electronic annotation

Genes annotated directly (2):
- CREBBP (CREB binding protein): enables, IEA
- EP300 (E1A binding protein p300): enables, IEA
